Gene list: decreased circulating interleukin-12 level
Species: Mus musculus (genes given as human orthologs)
Database: Harmonizome dataset MPO Gene-Phenotype Associations
Description: reduction in the amount in the blood of a heterodimeric cytokine that plays a role in innate and adaptive immune responses; it is produced by dendritic cells, macrophages and a variety of other immune cells and plays a role in the stimulation of interferon-gamma production by T-cells and natural killer cells (Mammalian Phenotype Ontology, MP_0008618)
Link: http://www.informatics.jax.org/searches/Phat.cgi?id=MP:0008618
Set type: phenotype
Association: gene-phenotype associations from phenotyping studies of knockout mice
Measurement: association by various assays depending on phenotype

Genes (9):
APBA3 CEBPB FLT3 IFNGR1 IL12A IL22 IL6 NPY1R TRPM2
